Compound: pyrimethamine
Species: Homo sapiens
Database: DrugCentral

Targets (7):
- SLC47A1 (solute carrier family 47 member 1): inhibitor; pKi 7.1; transporter
- HEXA (hexosaminidase subunit alpha): pIC50 5.51; enzyme
- CYP2C9 (cytochrome P450 family 2 subfamily C member 9): pKi 4.288; enzyme
- CHRM1 (cholinergic receptor muscarinic 1): pKi 8.721; gpcr
- SLC22A1 (solute carrier family 22 member 1): pIC50 4.87; transporter
- DHFR (dihydrofolate reductase): pKi 8.1; enzyme
- HEXB (hexosaminidase subunit beta): pIC50 5.35; enzyme
